Organism: Homo sapiens
Source: GenCC gene-disease validity submissions

Genes (1):
- WDPCP (WD repeat containing planar cell polarity effector): limited (autosomal recessive, Ambry Genetics); strong (autosomal recessive, PanelApp Australia) PMID:20671153 PMID:25427950; supportive (autosomal recessive, Orphanet) PMID:25427950

Disease: heart defect - tongue hamartoma - polysyndactyly syndrome
Identifier: MONDO:0009008
